Organism: Mus musculus
Source: RegNetwork

Targets (1247):
Map3k1, Srgap3, Camk2d, Itpk1, Phip, Plagl2, Adra1d, Plekhm3, Tasp1, Tcf7, Gigyf1, Dsc2, Zic4, Acvr2a, Cry2, Usp47, Trip12, Rarg, Timp2, Mov10, Slc35f4, Gabra5, Rps6ka2, Zfp704, Smim14,
Dag1, Camta1, Capn7, Oxtr, Adamts3, Ebf3, Eno2, Gtf2a1, Gna13, Mbtps2, Adgra3, Slc72a1, Lepr, Ddit4, Eif1ad7, Arl6ip5, Acap2, Kmt2c, Xpr1, Slc7a10, Ranbp10, Sec24d, Adra2b, Amotl1, Tex16,
Stat3, Calu, Dnaaf6, Prune2, Zfp280b, Baz2b, Esrrg, Nr6a1, Rnf138, Septin8, Aff4, Cimap1b, Ccnt2, Esco1, Maml1, Rlf, Shoc2, Snx16, Ccne2, Cldn19, Sytl4, Atp6v0c, Robo2, Pde7a, M1ap,
Stxbp5, Usp49, Son, Qki, Tmem33, Sobp, Cracd, Dnm1l, Lox, Frmd6, Pnkd, Foxd1, Pla2g4a, Wbp1l, Mybl2, Lgalsl, Frzb, Adamts9, Kras, Slain1, Sypl1, Nf1, Afap1l2, Stim2, Slc30a4,
Piga, Cep350, Fbxo42, Nav3, BC003266, Vps33a, Lrrfip2, Tbc1d5, Exo5, Cyb561, Gadd45gip1, Gabrb1, Hmgb3, Frk, Plgrkt, Smarcd2, Ywhaz, Dock4, Tmem87a, Csmd3, Cmpk2, Cib1, Arid4a, Nufip2, Fastkd3,
Eif4e3, Rnf152, Gzf1, Setd3, Tgfbr1, Grb10, Nova1, Ptgfr, Kalrn, Dleu7, Ttc13, Lonrf1, Cnot6, Sec23a, Vkorc1l1, Mtfr1, Tcp11l2, Tnrc6b, BC037034, Lrrc28, Nsg1, Usp2, Htra1, Sdad1, Azin1,
Elavl2, Ubn1, Pakap, Josd1, Srsf7, Eya2, Nell2, Npr3, Gria2, Cadm2, Sv2b, Atg5, Spen, Pcnx2, Rps6ka5, Atad2, Dcp2, Eva1c, Gfpt2, Zcchc2, Irs1, Ppargc1a, Cars1, Hnrnpa3, Sec23b,
Susd6, Tmem62, Slc39a10, Atf1, Dtna, Nedd4l, Phf6, P4ha1, Tusc3, Rarb, Rbm25, Gmeb2, Kremen1, Snx33, Psme3, Ap4e1, Fa2h, Strip1, Rbsn, Rnf220, Xkr6, Stxbp6, Ank2, Zfp36l2, Cbx2,
Gatm, Slc6a15, Rc3h2, Stx2, Ppp2r1b, Htr4, Ankra2, Tmub2, Pheta1, Celf2, Meox2, Hnrnpul2, Grm3, Tnrc6a, Ntng1, Rfx6, Fap, Xpo1, Celf3, Lrch3, Sgk3, Hlf, Cyb5b, Scml2, Ppip5k2,
Mapre1, Mex3b, Ccdc122, Spin4, Ddah1, Pdcd5, Igf2r, Kctd9, Skp2, R3hdm1, Insyn2a, Homer2, Ap3s1, Ubn2, Pnisr, Galnt1, Slc7a11, Ric8b, Ocln, Dnajc13, Rasgef1b, Myl6, Chst12, Rnd3, Dhx9,
Tmem170, Foxa1, Bend3, Ago1, Spty2d1, Slc15a2, Dll4, Unc5c, Rwdd4a, Osbpl8, Zswim5, Wasl, Celsr3, Cyp24a1, Nid1, Kpna6, Klf8, Phf13, Mfsd6, Tet1, Gramd2a, Polr3g, Fign, Prlr, Jakmip2,
Ip6k3, Ccnf, Exoc6, Rtl6, Ino80e, Arid3a, Wipf1, Fhod3, Nap1l3, Dmd, Cfl2, Usp8, Mark3, Galnt7, Tbl1xr1, Igsf1, Snai2, Cdc37l1, Tomm70a, Edc3, Rgcc, Abl1, Katnbl1, Slc35a3, Prickle1,
Dcun1d3, Fam110b, Irx4, Vopp1, Brap, Zbtb34, Serpine1, Rab27b, Trp53inp1, Grk5, Abl2, Jph4, Rock2, Lactb, Ccnk, Nav1, Jak1, Bcl2l11, Tsc22d2, Ptprz1, Tshb, Rras2, Hoxb4, Ptp4a1, Rnmt,
Eea1, Cdk19, Tspan2, Wdr44, Kif5b, Mbtd1, Sox12, Atp6v1c1, Jdp2, 9330159F19Rik, Mbnl3, Foxp4, Nr3c1, Pitpnm2, Arl4c, Ppp4r4, Fam199x, Nfatc3, Rlim, Marchf6, Satb2, Nxt2, Gpr45, Hoxa5, Trim24,
Taok1, Plch1, Six4, Tuba1a, Edem3, Rev1, Ap2a1, Efna3, Ceacam1, Sestd1, Ednra, Rnf44, Nap1l5, Sap30, Zfp420, Sbk1, Sox9, Tcfl5, Pum1, Pgm2, Ppp1r12a, Asb3, Pik3r2, Fst, Golga1,
Ankrd17, Grm5, Necap1, Setd5, Nop9, Reep1, Rimbp2, Gtf2e2, Rmnd5a, Nr2f2, Rab23, Skida1, Rundc3b, Kctd7, Vip, Tlcd4, Chka, E2f7, Amer1, Lin28b, Skil, Garre1, Gpm6b, Ppp3cb, Myh11,
Socs3, Pcgf5, Eed, Nagpa, Usp48, Ipmk, Zfx, Fli1, Cracdl, Klf10, Dlgap1, Peli1, Ca10, Flvcr2, Neurod1, Apba1, Rtn4r, Gda, Mzt1, Marchf1, Adam22, Otud4, Fbxo28, Hipk1, Socs6,
Marcks, Gigyf2, Zfhx3, Rgl2, Zdhhc20, Tor1b, Uqcr10, Kmt2a, Tex14, Braf, Nrip1, Aktip, Gnpda1, Galr1, Eif2b2, Dhx40, Rpgrip1l, Dagla, Erc2, Mad2l1, Btbd10, Cxcl17, Orc2, Ube2d2a, Zfp275,
Epb41l3, Slc36a1, Man1a2, Parp16, Vps26b, Ino80d, Rnf157, Ube2i, Pappa2, Ap4b1, Cyb5r1, Erlin1, Bean1, Dab1, Rubcnl, Ddx46, Epb41l4b, Upf2, Csnk1g1, Fam91a1, Khnyn, Slc38a4, Sirt1, Rab5if, A530006G24Rik,
Mafg, Zfyve26, Pcdh17, Zbtb18, Bsn, Pitpnc1, Hlx, Gskip, Bdnf, Mcf2l, Id2, Pwwp2a, Ehbp1, Flvcr1, Igsf3, Pdcd10, Bach2, Tmeff1, Sack1f, Tmem181a, Syngr3, Fkbp14, Ptgfrn, Sos1, Scn1a,
Mettl3, Rnf169, Map2k4, Scn3a, Ybx3, Mbnl2, Pknox2, Rnf6, Prkaa2, Sec24a, Drd1, Rnf2, C9orf72, Mast4, Brdt, Pdcl, Msi2, Dcbld1, Colec10, Sel1l3, Xkr4, Slc39a11, Ssx2ip, Nlgn1, B4galt1,
B4galt5, Peli2, Hycc2, Scamp1, Tmem121, Col13a1, Rbm15, Adamts6, Pls1, Timm17a, Tbpl1, Dio2, Klhl20, Zfp106, Pcdh19, Bcl11b, Sall4, Ppargc1b, Ccdc178, Dgkz, Mapk8, Pdgfrb, Fndc3b, Nipal1, Nt5e,
Stag2, Ccn3, Ngdn, Chd7, Fzd2, Lcorl, Qdpr, Cd209e, Cpsf6, Nkx2-2, Bcor, Mboat1, Tspan33, Scn2a, Trpm7, Ttc39a, Fmnl1, Capza1, Cnst, Tmem161b, Ark2c, Naa38, Zcchc14, Matr3, Pou4f2,
Gper1, Lrrc36, Itfg1, Ell, Rab11a, Nol4l, Fam43a, Mobp, Fgf20, Tvp23b, Eml1, Pank3, Elavl3, Tcf4, Fbxl20, Samd8, Ttc21b, Atl2, Zfp746, Cysltr1, Ptbp3, Pgcka1, Dlgap4, Rab15, Tomm5,
Ptbp2, Dock7, Tulp4, Phf20, Wwtr1, Pptc7, Slc38a7, Ube2j1, Spryd3, Nrbf2, Sema7a, Arid1a, Magi2, Slc5a3, Pak5, Hycc1, Ado, Mta1, Mier3, Kpna3, Ncam2, Zdhhc21, Syn2, Pxn, Ptprd,
Usp45, Tll2, Nrep, Negr1, Adam11, Ttll7, Chic1, Cblb, Cnr1, Gldc, Abat, Prdm1, Fryl, Terb2, Urm1, Gdnf, Map3k2, Sh2b3, Ncam1, Agtr1a, Rpl13a, Becn1, Calb2, Hoxa1, Pip5k1b,
Tmcc1, Ywhag, Plcxd3, Slc5a11, Prtg, Zbtb44, Epc2, Baz1a, Mecp2, Fnip2, Swt1, Mier2, Nus1, Zdhhc17, Fndc3a, Stac, Odz3, Zfp518a, Bltp3a, Gas2, Sec62, Ide, Gnai2, Scyl3, Gcnt2,
Rev3l, Slc35f1, Dlg5, Sgcb, Zbtb7a, BC094916, Cpeb2, Elovl5, Hspa5, Zfp148, Ivns1abp, Ptpn13, Fcho2, Gja1, Elmod2, Map3k12, 4921524J17Rik, Hic2, Nsd1, Akap14, Vcp, Otor, Tmed2, Nudt16l1, Cntn4,
Cntd1, Eml4, Stk39, Chd5, Gnao1, Mnt, Arfip1, Brwd1, Csnk1a1, Slc25a14, Sorcs3, Camk2n1, Acp2, Fyn, Extl2, Bcl2, Adrb2, Runx1, Dcx, Grhl2, Mbnl1, Bahd1, Ccdc120, Ube2d3, Rap1b,
Rabgap1l, Arl6ip6, Zfp143, Cog3, Bach1, Ube2t, Ctnnd2, Mat2a, Hoxa11, Vapa, Lrfn2, Celf4, Glce, Lifr, Klhl41, Eda, Smap1, Cpeb3, Snai1, BC030336, Mims2, Setd7, Mthfd1l, Calcr, Arid4b,
Bcl7c, Avl9, Tmod2, Gmnc, Nuak1, Gjc2, Sema6d, Bnc1, Tox, Proser1, Ntaq1, Btaf1, Col12a1, Mitd1, Slc7a6, Pon2, Ccdc43, Adra2a, Galnt2, Clock, Tdg, Prkra, Zfp706, Atp8b2, Lhx8,
Miip, Ncs1, Nadk, Samtor, Notch1, Ube2r2, Nkain2, Celf5, Epc1, Pbrm1, Zbtb39, Itsn1, Ncor2, Nck2, Marchf4, Ube2ql1, Ascc3, Tbc1d15, Rasal2, Trps1, Ndel1, Lpar3, Slc1a2, Ccdc117, Arf4,
Bdp1, Rfx2, Actl6a, Ppp3ca, Acvr1, Bcl2l13, Txlnb, Nalf1, Ankrd52, Irf4, Lrrc40, Ahnak, Arhgef3, Rap2c, Cnot9, Nckap5, Foxn2, Nfia, B3galnt2, Jade2, Sptssb, Lpgat1, Rad23b, Maf, Myo5a,
Fam13a, Kif16b, Sik3, Cpne5, Cdh20, Tubgcp3, Rai14, Nanos1, Rab32, Zic2, Chl1, Ppp1r14c, Slc10a7, Tmod3, Spcs3, Rapgef2, Rfx7, Slc35f3, Clec14a, Etaa1, Sh3rf1, Arid5b, Papola, Ypel5, Pdss1,
Neurod6, Bnip3l, Dstyk, Got2, Foxb1, Slc4a7, Nfib, Rpia, Il1a, Chst1, Prrt2, Phtf2, Lclat1, Desi2, Cpne8, Ppa1, Zfp36l1, Ube2v2, Runx2, B3gnt5, Insig2, Map3k5, Picalm, Plxna2, Frmpd4,
Rbm7, Adam9, Psmd7, Pus10, Ppp1r9a, Arfgef1, Selenoi, Igf1r, Wdr82, Arhgef6, Golm2, Lrrc58, Eaf1, Ctdspl2, Vat1, Nhlh2, Trio, Pnn, Hoxb8, Actn1, Cul2, Glcci1, Mtdh, Mex3c, Ttbk1,
Actr1a, Lnpk, Csnk2a1, Mss51, Vim, Lamp3, Lin28a, Yod1, Dmac1, Itga8, Haus4, Gpt2, Cacna1d, Nefl, Snx30, Wtip, Rassf10, Gxylt1, Socs1, Jarid2, Fam131b, Bcl6, Lhx9, Psd3, St8sia4,
Ankhd1, Dexi, Frmpd1, Arl8b, BC031353, Dennd2c, Dennd5b, Rasd1, Rabl6, Pfn2, Tent2, Adrb1, Mia2, Stc1, Adgrl3, Nhsl3, Gpr157, Washc4, Ikzf2, Cyria, Fbxo45, Cops7b, Mfhas1, Septin7, Pcdh20,
Myh10, Map3k13, Mical1, Pip4k2b, Lin7c, Osbpl1a, Man1b1, Gli2, Fam13c, Faf2, Ube2o, Zbtb10, Foxg1, Pcdhb22, Rrad, Rnf122, Adgra2, Foxo3, Klhl15, Asph, Asah1, Kctd5, Rasa2, Frmd4a, Efr3a,
Polr3e, Ano5, Siah2, Rbfox1, Hecw1, Eif5a2, Mmd, Lrrc8d, Map2, Pawr, Rasgef1a, Mical2, Slc38a2, Zbtb41, Pramel13, Sec61a2, Brwd3, Reep3, Setd1b, Ttc14, Impact, Rhebl1, Slc12a6, Samd4, Stag1,
Rprd2, Gmeb1, Fubp1, Ell2, Fbxo34, B4galt6, Zfp521, Spast, Herc2, Fhip2a, Myo9b, Mfsd11, Tnrc6c, Sel1l, Plekho2, Brd1, Sbf1, Piezo2, Mttp, Col9a3, Pip4k2a, Idh1, Lats2, Gtf2h1, Stox2,
Per2, P2ry4, Ncoa1, Trpc4, Mon2, Adam19, Cep41, Pggt1b, Atp2b1, Crk, Sp4, Macrod2, Celf1, Gclc, Ahcyl1, Rars2, Tbc1d10b, Coq3, Camk2n2, Mpdz, E2f3, Ddx19b, Fxr1, Atp8b1, Kcnc2,
Dennd10, Galnt3, Alpk3, Golga4, Ythdf3, Rab38, Prrx1, Nfat5, Ranbp9, Ncald, Nr3c2, Mlxip, Tnfaip8l3, Ccdc71l, Zfp711, Atp12a, Tbx22, Nrk, AW555464, Ednrb, Klf9, Snx27, Miga1, Ppid, Peak1,
Fbxo32, Ppp3r1, Capn5, Stk35, Scn8a, Chst2, Srsf10, Ythdc1, Cntn2, Zcchc24, Kctd8, Tia1, Abcc4, Eif4a2, Slc35d3, Klf14, Kctd3, Yaf2, Cth, Itgb3, Bcl11a, Vat1l, Hdac9, Fbxw2, Brd10,
Kif21b, Rasa1, Ccnjl, Wdr7, Gabrb2, Rap2a, Large1, Onecut2, Dpysl2, Unkl, Sema3a, Pafah1b2, Doc2a, Kcna4, Sptbn1, Ppp1r13l, Atp2b2, Sec14l2, Ifnar2, Ugt8a, Snx2, Slc6a9, Cecr2, Slco5a1, Atp2a2,
Egflam, Cthrc1, Cep170, Kdm3a, Irs4, Limch1, Scara5, Iffo2, Ephb2, Cand1, Omg, Usp14, Zfp174, Larp4, Plppr4, Atp6v0d1, Psen2, Det1, Zeb2, Atxn2, Dnmt3a, Tnik, Ccdc160, Elavl4, Cbfb,
Ifi213, Csmd1, Ptpn2, Snx18, Pax3, Apc, Nrxn3, Lrrc17, Zfp608, Grhl1, Rbm41, Htatsf1, Itga9, Asap1, Zfp644, Scn9a, Nedd4, Nacc2, Zfp507, Me1, Gpcpd1, Nfyb, Trim33, Epb41, Vamp3,
Plxnc1, Smad1, Rab8a, Fubp3, Gnai1, Actc1, Tecrl, Mkrn3, Chd9, Dcp1a, Sema6b, Slc41a2, Pcdh10, Dpy19l1, Vps35, Tpm4, Pik3cd, Kcnmb2, Adam12, Ptpn21, Tent4b, Six1, Rgs8, Amotl2, Ccdc97,
Znrf1, Rgs2, Gnaq, Fkbp3, Fbxl5, Atp8a1, Hdac3, Lrrk2, Timp3, Spock3, Abcd2, Lrch2, Trim36, Meis2, Nrp2, Tcp11l1, Fgd6, Elfn2, Ier5, Klf12, Hectd2, Abi2, Nrbp1, Mab21l1, Ppfia2,
Dip2b, Twf1, Ube3c, Gpr63, P4ha2, Dolpp1, Lgi1, Fosl2, Defb42, Lmbr1l, Slc6a6, Rimklb, Ypel2, Tm9sf3, Pds5b, Med12l, Tab3, Adam10, BC021891, Cog2, Zfc3h1, Cadps

Regulator: mmu-miR-30e-5p
